FAM50A (Homo sapiens): relations recorded in MSigDB transcription factor motif sets

FAM50A has its expression controlled by E4F1; IRF7; MECOM; NR1H4; POU1F1; POU2F1; POU3F1; POU3F2; REPIN1; SREBF1; TEAD1.